Organism: Schizosaccharomyces pombe
Source: Gene Ontology annotations
Aspect: cellular component
Evidence codes: IBA biological aspect of ancestor; ISO sequence orthology

Genes annotated directly (4):
- nvj2 (uncharacterized protein): is active in, ISO
- vps15 (serine/threonine protein kinase Vps15): is active in, IBA
- snx12 (sorting nexin Snx12): is active in, ISO
- ltc1 (sterol transfer protein Ltc1): is active in, ISO

GO term: nucleus-vacuole junction
An organelle membrane contact site formed between the vacuole membrane and the outer nuclear membrane. In S. cerevisiae these contacts are mediated through direct physical interaction between Vac8p and Nvj1p.
Identifier: GO:0071561
Synonyms: nucleus-vacuole membrane contact site; NV junction; NVJ
Parent terms: is a organelle membrane contact site
